Structure: ABalappppp
Species: Caenorhabditis elegans
Database: Alliance of Genome Resources curated wild-type expression
Description: embryonic cell
Identifier: WBbt:0006513
Parent terms: is a embryonic cell

Genes expressed here (2):
- egl-18 (Putative transcription factor egl-18): (Nematoda Life Stage, in situ reporter) PMID:11532911
- elt-6 (Transcription factor elt-6): (Nematoda Life Stage, in situ reporter) PMID:11532911
